DNA-dependent DNA polymerase (DPOL)
Therapeutic Target Database, clinical trial target

Gene: POLQ; POLN; POLB; POLG2; POLG; POLE2; POLD4; ;POLD1
Synonyms: DNA polymerase
Function: Has 5'-deoxyribose-5-phosphate lyase (dRP lyase) activity that removes the 5' sugar phosphate and also acts as a DNA polymerase that adds one nucleotide to the 3' end of the arising single-nucleotide gap. Repair polymerase that plays a key role in base-excision repair. Conducts 'gap-filling' DNA synthesis in a stepwise distributive fashion rather than in a processive fashion as for other DNA polymerases.

Drugs by highest clinical status
Phase 3: CMX-001 (inhibitor)
Phase 1: DFP-14927
